A1-7 dorsal oblique muscle 4
Drosophila melanogaster, Alliance of Genome Resources curated wild-type expression

The fourth dorsal-most dorsal oblique muscle of embryonic/larval abdominal segments 1-7. Its posterior end is attached to a site in the segment posterior to that in which it originates.

Identifier: FBbt:00058440
Synonyms: A1-7 deo1; A1-7 DO4; A1-7 dorsal external oblique 1
Parent terms: is a A1-7 dorsal oblique muscle; is a dorsal oblique muscle 4
Child terms with annotated genes: muscle cell of A1-7 dorsal oblique muscle 4 (3)

Genes expressed here (1):
- dpr10 (defective proboscis extension response 10): (embryonic stage 17, in situ reporter) PMID:30714906; (embryonic stage 16, in situ reporter) PMID:30714906

Further genes annotated to more specific terms (3):
kn, ko, nau
